GO term: maturation of LSU-rRNA
Species: Aspergillus nidulans FGSC A4
Database: Gene Ontology annotations
Description: Any process involved in the maturation of a precursor Large SubUnit (LSU) ribosomal RNA (rRNA) molecule into a mature LSU-rRNA molecule.
Identifier: GO:0000470
Parent terms: is a rRNA processing; part of ribosomal large subunit biogenesis
Child terms with annotated genes: maturation of LSU-rRNA from tricistronic rRNA transcript (SSU-rRNA, 5.8S rRNA, LSU-rRNA) (33)
Aspect: biological process
Evidence codes: IBA biological aspect of ancestor; IEA electronic annotation

Genes annotated directly (3):
- ANIA_10200 (rRNA-binding ribosome biosynthesis protein RPF2): involved in, IEA
- ANIA_10721 (RNA methylation protein TRM112): involved in, IBA; IEA
- spb4 (putative ATP-dependent RNA helicase spb4): involved in, IBA; IEA

Genes annotated directly: involved in, IBA (5):
- tif6
- ANIA_06822 (rRNA-processing protein LAS1)
- ANIA_08073 (rRNA (cytosine-C5-)-methyltransferase NOP2)
- ANIA_05520 (60S ribosomal protein eL8)
- ANIA_08834 (rRNA-binding ribosome biosynthesis protein RPF1)

Further genes annotated to more specific terms (30):
ANIA_00133, ANIA_00237, ANIA_00637, ANIA_01215, ANIA_01228, ANIA_02079, ANIA_02147, ANIA_02693, ANIA_04232, ANIA_04471, ANIA_06612, ANIA_07107, ANIA_08247, ANIA_08491, ANIA_10055, dbp10, dbp7, dbp9, erb1, grc3, has1, mak5, mrh4, nop12, nop7,
nsa2, rai1, rpl37, spb1, ytm1
